# hormone transport

Organism: Homo sapiens
Source: miEAA, miRPathDB GO Biological process mature

microRNAs (16):
hsa-miR-125a-5p, hsa-miR-145-5p, hsa-miR-146a-5p, hsa-miR-187-3p, hsa-miR-199a-5p, hsa-miR-200a-3p, hsa-miR-203a-3p, hsa-miR-205-5p, hsa-miR-206, hsa-miR-22-3p, hsa-miR-29a-3p, hsa-miR-29b-3p, hsa-miR-4278, hsa-miR-4799-5p, hsa-miR-574-3p, hsa-miR-576-5p
